Organism: Rattus norvegicus
Source: Alliance of Genome Resources disease annotations
Evidence codes: IDA direct assay; IEA electronic annotation; IEP expression pattern; IMP mutant phenotype

Associated genes (28):
- Ahcy (adenosylhomocysteinase): implicated via orthology, IEA based on SAH1 (Sce) | implicated, IDA PMID:12208805
- Apoe (apolipoprotein E): marker, IEP PMID:22762542
- Atp1a1 (ATPase Na+/K+ transporting subunit alpha 1): marker, IEP PMID:23467881
- Atp1a2 (ATPase Na+/K+ transporting subunit alpha 2): marker, IEP PMID:23467881
- Bche (butyrylcholinesterase): implicated, IDA PMID:16442260
- Cbs (cystathionine beta synthase): marker, IEP PMID:16636197 | implicated via orthology, IEA based on CBS (Hsa); IEA based on Cbs (Mmu)
- Ccl2 (C-C motif chemokine ligand 2): marker, IEP PMID:17977907
- Cxcl1 (C-X-C motif chemokine ligand 1): marker via orthology, IEA based on CXCL1 (Hsa)
- Cxcl3 (C-X-C motif chemokine ligand 3): marker via orthology, IEA based on CXCL1 (Hsa)
- Cxcl6 (C-X-C motif chemokine ligand 6): marker via orthology, IEA based on CXCL5 (Hsa)
- Dyrk1a (dual specificity tyrosine phosphorylation regulated kinase 1A): marker, IEP PMID:19906449
- Ece1 (endothelin converting enzyme 1): implicated, IMP PMID:19371338
- Ednra (endothelin receptor type A): marker, IEP PMID:19371338
- F10 (coagulation factor X): implicated, IDA PMID:16046705
- F12 (coagulation factor XII): implicated, IDA PMID:16046705
- F2 (coagulation factor II, thrombin): implicated, IDA PMID:16046705
- F8 (coagulation factor VIII): implicated, IDA PMID:16046705
- G6pd (glucose-6-phosphate dehydrogenase): marker, IEP PMID:21717134
- Gpx1 (glutathione peroxidase 1): marker, IEP PMID:24563435
- Gria1 (glutamate ionotropic receptor AMPA type subunit 1): implicated, IDA PMID:25457025
- Grin2a (glutamate ionotropic receptor NMDA type subunit 2A): implicated, IDA PMID:25457025
- Grin2b (glutamate ionotropic receptor NMDA type subunit 2B): implicated, IDA PMID:25457025
- Icam1 (intercellular adhesion molecule 1): marker, IEP PMID:20871618
- Mthfr (methylenetetrahydrofolate reductase): implicated via orthology, IEA based on MTHFR (Hsa)
- Mtr (5-methyltetrahydrofolate-homocysteine methyltransferase): implicated via orthology, IEA based on MTR (Hsa)
- Ngf (nerve growth factor): marker, IEP PMID:21044172
- Nppb (natriuretic peptide B): marker, IEP PMID:17303690
- Sod2 (superoxide dismutase 2): marker, IEP PMID:24563435

Further genes annotated to more specific terms (9):
Lmbrd1, Hcfc1, Prdx1, Prdx1l1, Mmadhc, Mmachc, Thap11, Cth, Mtrr

Disease: hyperhomocysteinemia
An amino acid metabolic disorder that involves an abnormally large level of homocysteine in the blood.
Identifier: DOID:9279
Synonyms: homocysteinemia; homocysteine, total plasma, elevated; hyperhomocysteinaemia; hyperhomocysteinemias
Parent terms: is a Vitamin B Deficiency; is a Malabsorption Syndromes; is a amino acid metabolic disorder
Child terms with annotated genes: cystathioninuria (1); homocystinuria (12)
